anterior commissure anterior part
Mus musculus, Alliance of Genome Resources curated wild-type expression

Identifier: EMAPA:37404
Parent terms: part of anterior commissure
Aspect: anatomical structure

Genes expressed here (1):
- Nefm (neurofilament, medium polypeptide): (TS28, immunohistochemistry) PMID:10707970
